Kinase: EIF2AK4 (eukaryotic translation initiation factor 2 alpha kinase 4)
Organism: Homo sapiens
Source: PTMsigDB
Category: kinase substrate sites from in vitro kinase-to-phosphosite screens

Substrates and sites (8):
- EIF2AK4 (eukaryotic translation initiation factor 2 alpha kinase 4): S672; S205; S207; S572; S230; T667
- EIF5B (eukaryotic translation initiation factor 5B): S190; S222
- FTSJ3 (FtsJ RNA 2'-O-methyltransferase 3): S688
- LARP1 (La ribonucleoprotein 1, translational regulator): S554
- MCM3 (minichromosome maintenance complex component 3): S704
- MYH9 (myosin heavy chain 9): S1713
- OSBP (oxysterol binding protein): S193
- PTGES3 (prostaglandin E synthase 3): S113
